# heparin binding

Organism: Homo sapiens
Source: Harmonizome dataset GO Molecular Function Annotations 2015
Set type: molecular function

Interacting selectively and non-covalently with heparin, any member of a group of glycosaminoglycans found mainly as an intracellular component of mast cells and which consist predominantly of alternating alpha-(1->4)-linked D-galactose and N-acetyl-D-glucosamine-6-sulfate residues. (Gene Ontology, GO_0008201)

Genes (140):
- AAMP (angio associated migratory cell protein)
- ABI3BP (ABI family member 3 binding protein)
- ADA2 (adenosine deaminase 2)
- ADAMTS1 (ADAM metallopeptidase with thrombospondin type 1 motif 1)
- ADAMTS3 (ADAM metallopeptidase with thrombospondin type 1 motif 3)
- ADAMTS8 (ADAM metallopeptidase with thrombospondin type 1 motif 8)
- ADAMTSL5 (ADAMTS like 5)
- ANG (angiogenin)
- ANOS1 (anosmin 1)
- AOC1 (amine oxidase copper containing 1)
- APLP1 (amyloid beta precursor like protein 1)
- APLP2 (amyloid beta precursor like protein 2)
- APOA5 (apolipoprotein A5)
- APOB (apolipoprotein B)
- APOE (apolipoprotein E)
- APOH (apolipoprotein H)
- APP (amyloid beta precursor protein)
- AZU1 (azurocidin 1)
- BMP4 (bone morphogenetic protein 4)
- BMP7 (bone morphogenetic protein 7)
- BSPH1 (binder of sperm protein homolog 1)
- C6orf15 (chromosome 6 open reading frame 15)
- CCDC80 (coiled-coil domain containing 80)
- CCL15 (C-C motif chemokine ligand 15)
- CCL2 (C-C motif chemokine ligand 2)
- CCL23 (C-C motif chemokine ligand 23)
- CCL7 (C-C motif chemokine ligand 7)
- CCL8 (C-C motif chemokine ligand 8)
- CCN1 (cellular communication network factor 1)
- CCN2 (cellular communication network factor 2)
- CCN3 (cellular communication network factor 3)
- CCN4 (cellular communication network factor 4)
- CCN5 (cellular communication network factor 5)
- CCN6 (cellular communication network factor 6)
- CFH (complement factor H)
- CHRD (chordin)
- CLEC3B (C-type lectin domain family 3 member B)
- COL13A1 (collagen type XIII alpha 1 chain)
- COL25A1 (collagen type XXV alpha 1 chain)
- COL5A1 (collagen type V alpha 1 chain)
- COL5A3 (collagen type V alpha 3 chain)
- COMP (cartilage oligomeric matrix protein)
- CRISPLD2 (cysteine rich secretory protein LCCL domain containing 2)
- CTSG (cathepsin G)
- CXCL10 (C-X-C motif chemokine ligand 10)
- CXCL11 (C-X-C motif chemokine ligand 11)
- CXCL13 (C-X-C motif chemokine ligand 13)
- CXCL6 (C-X-C motif chemokine ligand 6)
- ECM2 (extracellular matrix protein 2)
- ELANE (elastase, neutrophil expressed)
- F11 (coagulation factor XI)
- FBLN7 (fibulin 7)
- FGF1 (fibroblast growth factor 1)
- FGF10 (fibroblast growth factor 10)
- FGF2 (fibroblast growth factor 2)
- FGF4 (fibroblast growth factor 4)
- FGF7 (fibroblast growth factor 7)
- FGF9 (fibroblast growth factor 9)
- FGFBP1 (fibroblast growth factor binding protein 1)
- FGFBP3 (fibroblast growth factor binding protein 3)
- FGFR1 (fibroblast growth factor receptor 1)
- FGFR2 (fibroblast growth factor receptor 2)
- FGFR4 (fibroblast growth factor receptor 4)
- FGFRL1 (fibroblast growth factor receptor like 1)
- FN1 (fibronectin 1)
- FSTL1 (follistatin like 1)
- GPNMB (glycoprotein nmb)
- GREM2 (gremlin 2, DAN family BMP antagonist)
- HBEGF (heparin binding EGF like growth factor)
- HDGF (heparin binding growth factor)
- HRG (histidine rich glycoprotein)
- HSD17B12 (hydroxysteroid 17-beta dehydrogenase 12)
- IMPG2 (interphotoreceptor matrix proteoglycan 2)
- ITGAM (integrin subunit alpha M)
- KNG1 (kininogen 1)
- LAMC2 (laminin subunit gamma 2)
- LIPC (lipase C, hepatic type)
- LIPG (lipase G, endothelial type)
- LIPH (lipase H)
- LIPI (lipase I)
- LPL (lipoprotein lipase)
- LRPAP1 (LDL receptor related protein associated protein 1)
- LTBP2 (latent transforming growth factor beta binding protein 2)
- LTF (lactotransferrin)
- LXN (latexin)
- MDK (midkine)
- MPIG6B (megakaryocyte and platelet inhibitory receptor G6b)
- MPO (myeloperoxidase)
- MSTN (myostatin)
- NAV2 (neuron navigator 2)
- NDNF (neuron derived neurotrophic factor)
- NRP1 (neuropilin 1)
- NRP2 (neuropilin 2)
- PAFAH1B1 (platelet activating factor acetylhydrolase 1b regulatory subunit 1)
- PCOLCE (procollagen C-endopeptidase enhancer)
- PCOLCE2 (procollagen C-endopeptidase enhancer 2)
- PCSK6 (proprotein convertase subtilisin/kexin type 6)
- PDCD5 (programmed cell death 5)
- PF4 (platelet factor 4)
- PF4V1 (platelet factor 4 variant 1)
- PGF (placental growth factor)
- PLA2G5 (phospholipase A2 group V)
- POSTN (periostin)
- PRELP (proline and arginine rich end leucine rich repeat protein)
- PRG2 (proteoglycan 2, pro eosinophil major basic protein)
- PTCH1 (patched 1)
- PTN (pleiotrophin)
- PTPRF (protein tyrosine phosphatase receptor type F)
- REG4 (regenerating family member 4)
- RPL22 (ribosomal protein L22)
- RPL29 (ribosomal protein L29)
- RSPO1 (R-spondin 1)
- RSPO2 (R-spondin 2)
- RSPO3 (R-spondin 3)
- RSPO4 (R-spondin 4)
- SAA1 (serum amyloid A1)
- SELL (selectin L)
- SELP (selectin P)
- SERPINA10 (serpin family A member 10)
- SERPINA5 (serpin family A member 5)
- SERPINC1 (serpin family C member 1)
- SERPIND1 (serpin family D member 1)
- SERPINE2 (serpin family E member 2)
- SFRP1 (secreted frizzled related protein 1)
- SLIT2 (slit guidance ligand 2)
- SMOC2 (SPARC related modular calcium binding 2)
- SOD3 (superoxide dismutase 3)
- SOST (sclerostin)
- TENM1 (teneurin transmembrane protein 1)
- TGFBR3 (transforming growth factor beta receptor 3)
- THBS1 (thrombospondin 1)
- THBS2 (thrombospondin 2)
- THBS3 (thrombospondin 3)
- THBS4 (thrombospondin 4)
- TNXB (tenascin XB)
- VEGFA (vascular endothelial growth factor A)
- VEGFB (vascular endothelial growth factor B)
- VTN (vitronectin)
- ZNF146 (zinc finger protein 146)
- ZNF207 (zinc finger protein 207)

Link: http://amigo.geneontology.org/amigo/term/GO:0008201
